# Neuron Development (GO:0048666)

Organism: Homo sapiens
Source: Enrichr library GO Biological Process 2026
Set type: genes annotated to a Gene Ontology biological process
Resource: http://www.geneontology.org/

Genes (177):
SRRM4, ISX, ATXN10, BLOC1S6, NLGN1, PTPRT, ADGRF1, ETV1, VPS13B, BICDL1, ATCAY, PALS1, TBC1D23, CDH23, B4GALT5, RHOXF2, HS6ST1, RHOXF1, GSK3B, ALX1, KDM1A, EHD1, SAMD14, THOC2, RAB11A,
HDGFL3, PTPRM, MICALL2, FAM151B, TENM4, TGFB2, ERCC6, L1CAM, CNTN4, NRTN, POU4F1, ZFYVE27, SNAPIN, RAPGEF6, ARL3, DTNBP1, NRXN1, ALK, RASGRF1, UGCG, BTG2, CDK5, MYOC, ASCL1, RAB6B,
GDNF, CAMSAP1, SRF, STMN3, HMGB1, BLOC1S2, SLC44A4, UNK, AGER, TAOK1, CDK5R1, NCDN, PQBP1, ESX1, ACTL6B, RUNX1, ARTN, FLRT3, ROCK1, STX3, NPY, PTPRG, UNC5A, NTRK2, NEDD4L,
PBX2, RP1L1, ALX4, TOR1A, GPRIN3, PTPRZ1, PBX1, TNXB, LYN, PHOX2A, LRP12, STMN2, NOVA2, EPHA8, BLOC1S5, ADCYAP1, ALX3, LGI1, CDK16, VRK1, RHOXF2B, RAB35, PPT1, LONRF2, GRXCR1,
DRGX, GPM6A, CDNF, VSX1, PRMT1, MAPT, PBX3, POU3F2, WNK1, TMEM108, RB1, ISL2, TBC1D24, UGDH, PBX4, VAPA, FRY, ATP8A2, GPRIN2, DMD, RUNX3, MAP1B, PRDM12, GBA1, B4GALT6,
INSM1, XBP1, RAB6A, APP, ULK1, MEF2C, SMIM45, MANF, MICALL1, SH3GL2, TDP2, MAP2, IL6, RAB13, PSPN, BLOC1S4, ARX, MYT1L, CLN5, ALCAM, PTPRK, RP1, APOE, EPHA5, STMND1,
PTPRU, TBCD, MEST, LINGO1, OPHN1, STMN4, GBA2, NTRK1, CNTNAP2, MAP4, BLOC1S3, LAMB1, GLI2, PPP1R9A, RYK, UHMK1, BLOC1S1, RAPGEF2, GPRIN1, PPP1R9B, STMN1, DOCK7, FRYL, PHOX2B, LGI4,
NEDD4, ATP7A
